Organism: Homo sapiens
Source: Probes & Drugs

Targets (8):
- AMPC: biochemical pActivity 6.5
- ALDH1A1 (aldehyde dehydrogenase 1 family member A1): biochemical pActivity 4.65
- MAPK1 (mitogen-activated protein kinase 1): biochemical pActivity 5.0
- IMPA1 (inositol monophosphatase 1): biochemical pActivity 4.55
- LMNA (lamin A/C): biochemical pActivity 8.35
- RXFP1 (relaxin family peptide receptor 1): biochemical pActivity 4.65
- PTPN11 (protein tyrosine phosphatase non-receptor type 11): biochemical pActivity 5.35
- RORC (RAR related orphan receptor C): biochemical pActivity 4.95

Compound: PD226627
